# PMC7285791 F4

Organism: Homo sapiens
Source: Enrichr library PFOCR Pathways 2023
Set type: genes read from a pathway figure of a published paper
Resource: https://pfocr.wikipathways.org/

Genes (29):
- ANAPC11 (anaphase promoting complex subunit 11)
- BUB3 (BUB3 mitotic checkpoint protein)
- CCNB1 (cyclin B1)
- CCNB1-PS
- CCNB2 (cyclin B2)
- CCNE2 (cyclin E2)
- DKC1 (dyskerin pseudouridine synthase 1)
- GNL2 (G protein nucleolar 2)
- IMP4 (IMP U3 small nucleolar ribonucleoprotein 4)
- MRPL20 (mitochondrial ribosomal protein L20)
- ORC1 (origin recognition complex subunit 1)
- PCNA (proliferating cell nuclear antigen)
- POLR2D (RNA polymerase II subunit D)
- PRIM1 (DNA primase subunit 1)
- PSMA5 (proteasome 20S subunit alpha 5)
- PSMA6 (proteasome 20S subunit alpha 6)
- PSMB2 (proteasome 20S subunit beta 2)
- PSMB3 (proteasome 20S subunit beta 3)
- PSMB4 (proteasome 20S subunit beta 4)
- PSMB5 (proteasome 20S subunit beta 5)
- PSMC2 (proteasome 26S subunit, ATPase 2)
- PSMD12 (proteasome 26S subunit, non-ATPase 12)
- PSMD13 (proteasome 26S subunit, non-ATPase 13)
- PSMD14 (proteasome 26S subunit, non-ATPase 14)
- PSMD3 (proteasome 26S subunit, non-ATPase 3)
- PSMD4 (proteasome 26S subunit ubiquitin receptor, non-ATPase 4)
- PSMG2 (proteasome assembly chaperone 2)
- RFC3 (replication factor C subunit 3)
- UTP6 (UTP6 small subunit processome component)

Study: PMC7285791
